meiotic chromosome separation
Candida albicans SC5314, Gene Ontology annotations

The process in which chromosomes are physically detached from each other during meiosis.

Identifier: GO:0051307
Synonyms: chromosome separation during meiosis; meiotic chromosome resolution
Parent terms: is a chromosome separation; is a meiotic cell cycle process; part of meiotic chromosome segregation
Aspect: biological process
Evidence codes: IBA biological aspect of ancestor

Genes annotated directly (1):
- ESP1 (separase): involved in, IBA
